# RGS domain

Organism: Homo sapiens
Source: Harmonizome dataset InterPro Predicted Protein Domain Annotations
Set type: protein domain
Association: protein-protein domain associations by sequence similarity to domain signatures
Measurement: association by computational motif search

Genes (39):
- AKAP10 (A-kinase anchoring protein 10)
- ARHGEF1 (Rho guanine nucleotide exchange factor 1)
- ARHGEF11 (Rho guanine nucleotide exchange factor 11)
- ARHGEF12 (Rho guanine nucleotide exchange factor 12)
- AXIN1 (axin 1)
- AXIN2 (axin 2)
- GRK1 (G protein-coupled receptor kinase 1)
- GRK2 (G protein-coupled receptor kinase 2)
- GRK3 (G protein-coupled receptor kinase 3)
- GRK4 (G protein-coupled receptor kinase 4)
- GRK5 (G protein-coupled receptor kinase 5)
- GRK6 (G protein-coupled receptor kinase 6)
- GRK7 (G protein-coupled receptor kinase 7)
- MYH9 (myosin heavy chain 9)
- RGS1 (regulator of G protein signaling 1)
- RGS10 (regulator of G protein signaling 10)
- RGS11 (regulator of G protein signaling 11)
- RGS12 (regulator of G protein signaling 12)
- RGS13 (regulator of G protein signaling 13)
- RGS14 (regulator of G protein signaling 14)
- RGS16 (regulator of G protein signaling 16)
- RGS17 (regulator of G protein signaling 17)
- RGS18 (regulator of G protein signaling 18)
- RGS19 (regulator of G protein signaling 19)
- RGS2 (regulator of G protein signaling 2)
- RGS20 (regulator of G protein signaling 20)
- RGS21 (regulator of G protein signaling 21)
- RGS22 (regulator of G protein signaling 22)
- RGS3 (regulator of G protein signaling 3)
- RGS4 (regulator of G protein signaling 4)
- RGS5 (regulator of G protein signaling 5)
- RGS6 (regulator of G protein signaling 6)
- RGS7 (regulator of G protein signaling 7)
- RGS8 (regulator of G protein signaling 8)
- RGS9 (regulator of G protein signaling 9)
- RGSL1 (regulator of G protein signaling like 1)
- SNX13 (sorting nexin 13)
- SNX14 (sorting nexin 14)
- SNX25 (sorting nexin 25)

Link: https://www.ebi.ac.uk/interpro/entry/IPR016137
